Carcinoma, Ovarian Epithelial
Homo sapiens, Harmonizome dataset DisGeNET Gene-Disease Associations

Link: https://www.disgenet.org/browser/0/1/0/C4721610
Set type: disease
Association: gene-disease associations curated from genetic association studies
Measurement: genetic association by data aggregation from genome-wide association and other genetic association studies

Genes (2440):
ABCA12 ABCA2 ABCA4 ABCA7 ABCB1 ABCB10 ABCB6 ABCB9 ABCC1 ABCC10 ABCC2 ABCC4 ABCG2 ABHD11 ABHD2 ABHD8 ABI1 ABL1 ABO ACACA ACE ACKR3 ACLY ACOT7 ACR
ACRBP ACSL3 ACTB ACTBL2 ACTG1 ACTG2 ACTL6A ACTN3 ACTN4 ACVR1C ADAM10 ADAM12 ADAM17 ADAM19 ADAM23 ADAMTSL4 ADAR ADGRE2 ADGRE5 ADGRG1 ADH1A ADH1B ADH4 ADIPOQ ADIPOR1
ADM ADNP ADPRH ADRA1A ADRA1D ADRA2B ADRB2 ADRM1 AFDN AFM AFP AGBL2 AGER AGO1 AGO2 AGR2 AGR3 AGT AGTR1 AHCYL1 AHR AHSA1 AHSG AICDA AIMP2
AKAP12 AKAP3 AKAP6 AKR1C1 AKR1C3 AKT1 AKT2 AKT3 ALB ALCAM ALDH1A1 ALDH1A2 ALDH2 ALDH5A1 ALK ALKAL2 ALKBH5 ALOX12 ALOX15 ALOX5 ALPP AMBP AMH AMHR2 AMPD3
ANAPC10 ANG ANGPT1 ANGPT2 ANGPTL2 ANGPTL3 ANGPTL4 ANKRD11 ANKRD30A ANO1 ANPEP ANXA1 ANXA10 ANXA11 ANXA2 ANXA3 ANXA4 ANXA5 ANXA6 ANXA8 ANXA8L1 APAF1 APBB1IP APC APC2
APELA APEX1 APLN APLNR APOA1 APOBEC3B APOBEC3G APOE APP AQP1 AQP5 AR AREG ARF4 ARHGAP10 ARHGAP24 ARHGAP27 ARHGEF10L ARHGEF28 ARHGEF7 ARID1A ARID3B ARL11 ARNT ARR3
ARRB1 ASCC1 ASNS ASPM ASRGL1 ASS1 ATAD1 ATAD2 ATAD5 ATG2B ATG3 ATG5 ATG7 ATG9A ATM ATN1 ATP11B ATP1B2 ATP7A ATP7B ATR ATRIP AURKA AURKB AXIN2
AXL B2M B4GALNT1 BABAM1 BABAM2 BACH1 BAD BAG3 BAG4 BAG5 BAGE BAIAP2L1 BAMBI BAP1 BARD1 BARX2 BAX BBC3 BBLN BCAR1 BCAT1 BCCIP BCHE BCL10 BCL2
BCL2L1 BCL2L11 BCL3 BCL6 BCL7A BCL9 BDH2 BDNF BECN1 BEST1 BEX4 BHLHE22 BIRC2 BIRC3 BIRC5 BIRC6 BLM BMAL1 BMI1 BMP10 BMP2 BMP4 BMP7 BMPR1B BMS1
BNC2 BNIP3 BNIP3L BOD1L1 BPHL BPIFC BRAF BRCA1 BRCA2 BRD1 BRD2 BRD4 BRD7 BRIP1 BRMS1 BRMS1L BRS3 BSG BST1 BTG1 BTG3 BTLA BTN3A1 BTN3A2 BTRC
BUB1 BUB1B BUD31 C12orf75 C1GALT1 C20orf204 C3 C4BPA C4BPB CA9 CABLES1 CACNB1 CACUL1 CALB1 CALB2 CALCA CALCR CALCRL CALM1 CALM2 CALM3 CALR CAMK2D CAMK2N1 CAMKK2
CAMKMT CAMP CAP1 CAPG CAPN13 CAPN2 CAPNS1 CARD11 CARD14 CARM1 CARTPT CASP14 CASP2 CASP3 CASP4 CASP8 CASP9 CASR CAT CATSPERZ CAV1 CBFB CBLL2 CBR1 CBS
CBX2 CC2D1A CCDC54 CCDC6 CCK CCL15 CCL18 CCL19 CCL2 CCL20 CCL21 CCL22 CCL25 CCL5 CCL8 CCN1 CCN2 CCN3 CCNA1 CCNB1 CCND1 CCND2 CCNE1 CCNE2 CCNG1
CCNG2 CCNI CCR1 CCR2 CCR4 CCR7 CCR9 CCT4 CD14 CD151 CD163 CD164 CD1A CD226 CD24 CD247 CD274 CD276 CD33 CD34 CD36 CD3E CD40 CD40LG CD44
CD46 CD47 CD55 CD58 CD59 CD68 CD80 CD82 CD86 CD99 CDC123 CDC25A CDC25B CDC42 CDC6 CDC7 CDC73 CDCA5 CDCP1 CDH1 CDH11 CDH13 CDH3 CDH5 CDH6
CDK1 CDK12 CDK14 CDK19 CDK2 CDK2AP1 CDK4 CDK5 CDK5R1 CDK6 CDK7 CDKN1A CDKN1B CDKN1C CDKN2A CDKN2B CDKN2D CDKN3 CDR2 CDX2 CEACAM1 CEACAM5 CEBPA CEBPD CELSR3
CEMIP CENPA CEP55 CERT1 CFLAR CGA CGB1 CGB2 CGB3 CGB5 CGB8 CHAC1 CHAF1A CHD2 CHD5 CHEK1 CHEK2 CHFR CHGB CHI3L1 CHKA CHMP2B CHMP4C CHP2 CHPT1
CHST11 CHST15 CHST3 CHUK CIB1 CIB2 CIC CIP2A CIT CKAP2 CKAP4 CKB CKS2 CLCA1 CLDN1 CLDN10 CLDN11 CLDN3 CLDN4 CLDN6 CLDN7 CLEC10A CLEC11A CLEC14A CLIC1
CLIC4 CLN3 CLOCK CLPTM1L CLU CMA1 CNDP2 CNMD CNN1 CNR1 CNTN2 CNTN4 CNTN6 COL11A1 COL11A2 COL15A1 COL18A1 COL1A1 COL4A2 COL5A1 COMMD1 COMMD3-BMI1 COMT COPS5 CORO1A
COX5A COX5B COX8A CP CPE CPOX CREB1 CREB3 CREB3L4 CREB5 CREBBP CREBZF CRISP2 CRISP3 CRK CRKL CRMP1 CRP CRY1 CRYZ CS CSAG2 CSAG3 CSE1L CSF1
CSF1R CSF2 CSF3 CSF3R CSK CSNK1D CSNK2A1 CSNK2A2 CSPP1 CSTB CT45A1 CTAG1A CTAG1B CTAG2 CTBP1 CTBP2 CTCF CTCFL CTHRC1 CTNNAL1 CTNNB1 CTNNBIP1 CTNNBL1 CTNND1 CTNND2
CTR9 CTSB CTSC CTSD CTSK CTSL CUL4A CX3CL1 CX3CR1 CXADR CXCL1 CXCL10 CXCL11 CXCL12 CXCL14 CXCL16 CXCL17 CXCL2 CXCL8 CXCL9 CXCR2 CXCR3 CXCR4 CXCR6 CYBB
CYGB CYLD CYP17A1 CYP19A1 CYP1A1 CYP1A2 CYP1B1 CYP27B1 CYP2A7 CYP2B6 CYP2C8 CYP2D6 CYP3A4 CYP3A5 DAAM1 DAB2 DACT1 DAPK1 DAPK2 DAXX DCC DCK DCLK1 DCLRE1C DCTN4
DCTN6 DDA1 DDB1 DDB2 DDIT3 DDIT4 DDR1 DDR2 DDX10 DDX4 DEK DENR DEPTOR DESI2 DGCR8 DHCR24 DHDDS DHFR DHRS2 DHRS9 DIABLO DIAPH3 DICER1 DIRAS3 DKK1
DKK2 DKK3 DKK4 DLC1 DLEC1 DLG2 DLK1 DLL4 DLX1 DLX4 DLX5 DMD DMP1 DMRT1 DNAH8 DNAJC15 DNER DNM1L DNM2 DNMT1 DNMT3A DNMT3B DOC2A DOCK1 DOK1
DOK2 DOT1L DPEP2 DPH1 DPP4 DPP8 DPP9 DPY30 DPYD DSC2 DSC3 DUSP1 DUSP3 DUSP5 DUSP6 DVL1 DYNLT3 DYRK1B E2F1 E2F2 E2F3 E2F4 E2F6 EBAG9 ECHDC1
ECM1 EDN1 EDNRA EEF1A1 EEF1A2 EFEMP1 EFEMP2 EFNA1 EGF EGFL6 EGFL7 EGFR EGLN1 EGR1 EHF EHMT1 EHMT2 EIF1 EIF3A EIF4E EIF4EBP1 EIF5 EIF5A EIF5A2 EIF5AL1
EIF6 ELANE ELAVL2 ELF3 ELF5 ELK1 ELMO1 ELOB ELP1 EMSY EN2 ENG ENOSF1 ENTPD1 EP300 EPAS1 EPB41L3 EPCAM EPHA1 EPHA2 EPHA3 EPHA7 EPHB2 EPHX1 EPS8
EPSTI1 ERAS ERBB2 ERBB3 ERBB4 ERCC1 ERCC2 ERCC3 ERCC4 ERCC5 EREG ERN1 ERV3-1 ERVW-1 ESR1 ESR2 ESRP1 ESRP2 ESRRA ETFA ETS1 ETS2 ETV4 ETV5 EYA2
EZH2 EZR F10 F11R F2R F2RL2 F2RL3 F3 F9 FABP4 FAIM2 FAM168A FAM32A FAM53B FANCA FANCD2 FANCF FANCG FANCM FAP FAS FASLG FASN FBLN5 FBP1
FBXW12 FBXW7 FCN2 FCN3 FDCSP FEN1 FERMT2 FGF1 FGF13 FGF18 FGF19 FGF2 FGF3 FGF7 FGF9 FGFR1 FGFR2 FGFR3 FGFR4 FGFRL1 FHIT FHL2 FHL5 FILIP1L FKBP10
FKBP14 FKBP4 FLNA FLNB FLOT1 FLT1 FLT4 FMR1 FN1 FNDC3A FOLR1 FOLR2 FOLR3 FOS FOSB FOSL1 FOSL2 FOXA1 FOXA2 FOXC2 FOXG1 FOXK1 FOXM1 FOXO1 FOXO3
FOXP1 FOXP3 FOXQ1 FOXR2 FPR1 FPR2 FRAT1 FRS2 FSCN1 FSD1 FSD1L FSHR FST FSTL1 FUBP1 FUT1 FUT8 FXYD5 FZD10 FZD4 FZD7 G6PC1 GAB1 GAB2 GABPA
GADD45A GAL GALNT1 GALNT14 GALNT3 GALNT6 GALT GAPDH GAS6 GATA2 GATA4 GATA5 GATA6 GBGT1 GBP1 GC GCHFR GCLC GCLM GCNT3 GDE1 GDF15 GDF2 GDNF GEMIN2
GEN1 GFPT2 GGCT GGNBP2 GHRH GINS2 GIPC1 GJA1 GJB1 GLB1 GLI1 GLI2 GLRA3 GMFG GMNN GNA12 GNAI2 GNAS GNG12 GNGT1 GNL3 GNRH1 GNRHR GOLGA6A GOLPH3
GOLPH3L GORASP1 GPC3 GPC5 GPC6 GPER1 GPI GPR137 GPR4 GPR42 GPX1 GPX3 GPX6 GRAP2 GRB10 GRB2 GRB7 GREB1 GRHL2 GRN GRP GSK3B GSN GSTA2 GSTK1
GSTM1 GSTM2 GSTM4 GSTO1 GSTO2 GSTP1 GSTT1 GSTZ1 GTF2F1 GTF2F2 GTF2H1 GULP1 GUSB GYPC GZMB H2AC11 H2AC13 H2AC15 H2AC16 H2AC17 H2AX H2BC12 H2BC21 H3-3A H3-3B
H3C1 H3C10 H3C11 H3C12 H3C2 H3C3 H3C4 H3C6 H3C7 H3C8 H4C1 H4C11 H4C12 H4C13 H4C14 H4C15 H4C16 H4C2 H4C3 H4C4 H4C5 H4C6 H4C8 H4C9 HACD1
HAMP HAPLN1 HARS1 HAVCR2 HBEGF HCFC1R1 HCLS1 HDAC1 HDAC10 HDAC2 HDAC3 HDAC4 HDAC6 HDAC7 HDAC9 HDGF HEATR6 HECTD3 HEG1 HELQ HFE HGF HGFAC HGS HIF1A
HIF1AN HIF3A HK2 HLA-C HLA-DOA HLA-DRB1 HLA-DRB3 HLA-E HLA-G HM13 HMBOX1 HMCN1 HMGA1 HMGA2 HMGB1 HMGB3 HMGCS2 HMMR HMOX1 HNF1B HNF4A HOOK2 HORMAD1 HOXA1 HOXA10
HOXA11 HOXA4 HOXA5 HOXA7 HOXA9 HOXB13 HOXB3 HOXC6 HOXD1 HOXD10 HOXD3 HOXD8 HP HPGDS HPN HPR HPSE HRAS HRC HS3ST2 HSD11B1L HSD17B1 HSD17B12 HSD17B2 HSD17B7
HSDL2 HSF1 HSP90AA1 HSP90B1 HSPA14 HSPA1A HSPA1B HSPA2 HSPA4 HSPA5 HSPA9 HSPB1 HSPB2 HSPB3 HSPD1 HSPE1 HSPG2 HTATIP2 HTRA1 HTRA2 HTRA3 HUS1 HUWE1 HYAL1 HYOU1
ICAM1 ICMT ICOS ID1 ID2 IDH1 IDO1 IDS IER3 IFFO1 IFI27 IFITM1 IFNA1 IFNA13 IFNG IFT80 IGF1 IGF1R IGF2 IGF2BP1 IGF2BP2 IGF2BP3 IGF2R IGFBP1 IGFBP2
IGFBP3 IGFBP5 IGFBP7 IKBKB IKBKE IL10 IL12A IL13 IL13RA2 IL15 IL16 IL17A IL17D IL17RB IL18 IL18BP IL1A IL1B IL1R1 IL1RN IL2 IL21 IL22 IL23A IL23R
IL24 IL27 IL2RA IL31 IL33 IL36A IL37 IL4 IL4R IL6 IL6R IL6ST IL7 ILF3 ILK IMMP1L IMMP2L IMPA1 INCENP ING1 ING4 ING5 INHA INHBA INPP4B
INSR INTS2 INVS IPMK IQGAP1 IQGAP2 IRAK1 IRF1 IRF2 IRF4 IRS1 ISG20 ITCH ITGA2 ITGA5 ITGA6 ITGAE ITGAM ITGAV ITGB1 ITGB2 ITGB3 ITGB4 ITGB8 ITGBL1
ITK ITM2A JAG1 JAK1 JAK2 JAM3 JARID2 JMJD6 JPT1 JRK JTB JUN JUNB JUND KAT2A KAT2B KAT7 KAT8 KATNA1 KCNH2 KCNIP3 KCNMA1 KCNN3 KDM2A KDM2B
KDM3A KDM4B KDM5A KDM5B KDM6B KDR KEAP1 KHDRBS1 KIF14 KIF15 KIF1B KIF20A KIF23 KIF26B KIF2A KIF7 KIFC1 KISS1 KISS1R KIT KITLG KL KLF2 KLF4 KLF5
KLF6 KLF8 KLF9 KLHL1 KLK1 KLK10 KLK11 KLK13 KLK14 KLK15 KLK3 KLK4 KLK5 KLK6 KLK7 KLK8 KLK9 KLRC4-KLRK1 KLRK1 KMT5A KPNA2 KPNB1 KRAS KRIT1 KRT10
KRT13 KRT17 KRT19 KRT5 KRT6C KRT7 KRT9 KSR1 L1CAM L3MBTL3 LAG3 LAMA3 LAMC2 LAMP1 LAMP3 LAMTOR5 LAPTM4B LARP1 LARP4 LATS2 LCAT LCK LCN2 LCP1 LDHA
LDLR LDLRAP1 LDOC1 LEP LEPR LGALS1 LGALS3 LGALS7 LGALS7B LGALS8 LGMN LGR5 LGR6 LHCGR LHX6 LIF LIG4 LILRB1 LIMA1 LIMD2 LIMK1 LIN28A LIN28B LIN7A LMLN
LMNA LMX1A LMX1B LNPEP LOC100288966 LOC102724560 LOC105375355 LOX LPA LPAR1 LPAR2 LPAR3 LPP LRP1 LRPAP1 LRPPRC LSR LTB4R2 LTBP1 LTF LUM LY75 LYPD4 LYVE1 LZTS1
MACC1 MAD1L1 MAD2L1 MAD2L2 MAGEA1 MAGEA11 MAGEA3 MAGED4 MAGED4B MAGI2 MAK16 MAL MAML2 MAN1A1 MAP1LC3B MAP2K1 MAP2K4 MAP2K6 MAP2K7 MAP3K3 MAP3K5 MAP3K7 MAP4 MAPK1 MAPK10
MAPK14 MAPK3 MAPK8 MAPT MARCHF1 MARCHF5 MARCHF7 MARCHF8 MARCKS MARK2 MASP2 MBD2 MBTPS1 MCAM MCAT MCL1 MCM2 MCM3 MCPH1 MCTS1 MDC1 MDH2 MDK MDM2 MDM4
MECOM MED12 MED19 MEF2A MEF2D MEGF8 MELK MEN1 MEST MET METTL3 MFAP5 MFN2 MGAT3 MGMT MIA MIB1 MICA MICALL2 MICU1 MIF MIMS2 MINDY4 MKI67 MKNK1
MLH1 MLLT11 MLXIP MMP1 MMP12 MMP13 MMP14 MMP15 MMP19 MMP2 MMP3 MMP7 MMP8 MMP9 MMRN1 MMS19 MNAT1 MOAP1 MPO MPP2 MPZL1 MRC1 MRE11 MRPL23 MRPL28
MSC MSH2 MSH3 MSH6 MSI1 MSI2 MSLN MSMB MSN MSX1 MT-CO1 MT-CO2 MT-CYB MTA1 MTA3 MTDH MTERF1 MTG1 MTHFD1 MTHFR MTMR14 MTOR MTSS1 MTUS1 MUC1
MUC13 MUC16 MUC2 MUC20 MUC4 MUL1 MUS81 MVD MXD1 MXI1 MYB MYBL2 MYC MYD88 MYDGF MYH6 MYH9 MYLIP MYLK3 MYO6 MYPN N4BP1 NAALADL2 NACC1 NANOG
NAPRT NAPSA NAT2 NBN NBR1 NCALD NCAM1 NCK1 NCK2 NCOA3 NCOA4 NDC80 NDE1 NDN NDRG1 NECTIN2 NECTIN3 NECTIN4 NEDD8 NEDD9 NEFH NEK11 NEK2 NELL2 NES
NEU1 NEU3 NEURL1 NF1 NF2 NFATC1 NFE2 NFE2L2 NFIC NFIX NFKB1 NFKBIA NFKBIB NFYA NGF NGFR NHERF2 NIBAN1 NID1 NID2 NISCH NKD1 NKX2-1 NKX2-8 NLK
NLRP2 NME1 NME2 NME3 NMI NOB1 NOLC1 NOS2 NOS3 NOTCH1 NOTCH2 NOTCH3 NOTCH4 NPEPPS NQO1 NQO2 NR1D1 NR1H2 NR1I2 NR1I3 NR2F2 NR2F6 NR3C1 NR5A1 NRAS
NRF1 NRG3 NRP1 NRP2 NRSN2 NSD2 NSUN2 NSUN4 NT5E NTN1 NTRK1 NTRK2 NTRK3 NTS NTSR1 NUAK1 NUAK2 NUCKS1 NUDCD1 NUDT1 NUP107 NUP62 NXF3 NXPH2 NXT1
OCLN OGA OGFR OGG1 OLFM4 OPA1 OPCML OPN5 OSCAR OTUB1 OVGP1 P4HB PADI4 PAEP PAF1 PAK1 PAK2 PAK3 PAK4 PAK5 PALB2 PALLD PALM2AKAP2 PAPPA PARD3
PARG PARP1 PAWR PAX1 PAX2 PAX3 PAX8 PBK PBOV1 PBX1 PBXIP1 PCDH17 PCDH8 PCDH9 PCDHA1 PCDHB3 PCLAF PCM1 PCNA PCNT PCSK6 PCYT1A PDCD1 PDCD1LG2 PDCD4
PDCD5 PDCD6 PDE4A PDGFD PDGFRA PDGFRB PDHX PDIA3 PDIA4 PDK1 PDK4 PDLIM2 PDLIM4 PDLIM5 PDZRN3 PEA15 PEBP1 PECAM1 PELP1 PER2 PES1 PF4 PFN2 PGF PGK1
PGR PGRMC1 PHB1 PHB2 PHF13 PHF19 PHF20 PHF21A PI3 PIAS2 PIK3CA PIK3CB PIK3CD PIK3CG PIK3R3 PIK3R4 PIM1 PIM3 PIN1 PIP PITX2 PIWIL1 PIWIL4 PKM PKP3
PLA2G1B PLAA PLAAT4 PLAG1 PLAGL1 PLAGL2 PLAU PLAUR PLB1 PLCG1 PLEC PLEKHA7 PLEKHM1 PLG PLK1 PLK2 PLK4 PLXDC1 PLXDC2 PLXNA1 PLXNB1 PLXNB2 PMAIP1 PMEPA1 PML
PMS2 PNKD PNO1 PNPLA2 PNPO POLB POLD1 POLDIP2 POLE POLR2A PON1 PON2 POSTN POTED POTEF POTEM POU4F3 POU5F1 PPA1 PPARD PPARG PPARGC1A PPAT PPIA PPM1D
PPP1R11 PPP1R12A PPP1R13L PPP1R15A PPP1R1A PPP1R2C PPP2R1A PPP2R1B PPP2R2A PPP2R2C PPP3CA PPRC1 PRAME PRB2 PRDM2 PRDM5 PRDX1 PRDX2 PRDX5 PRICKLE4 PRIMA1 PRKAA1 PRKAA2 PRKAB1 PRKAR1A
PRKCA PRKCB PRKCI PRKDC PRKN PRKRA PRL PRMT5 PRNP PROCR PROM1 PROS1 PRP4K PRPF31 PRR11 PRR13 PRRT2 PRSS1 PRSS2 PRSS21 PRSS3 PRSS55 PRSS8 PSAT1 PSD3
PSEN2 PSG5 PSIP1 PSMB4 PSMB8 PSMB9 PSMC3IP PSMD9 PTAFR PTBP1 PTBP2 PTCH1 PTCH2 PTEN PTGDR2 PTGDS PTGER3 PTGS1 PTGS2 PTHLH PTK2 PTK7 PTN PTOV1 PTP4A3
PTPN1 PTPN11 PTPN13 PTPN6 PTPRC PTPRU PTPRZ1 PTTG1 PUM1 PVR PXDN PXN PYCARD QRICH2 QRSL1 RAB22A RAB23 RAB25 RAB3GAP1 RAB3GAP2 RAB5A RABEP2 RAC1 RACGAP1 RACK1
RAD50 RAD51 RAD51B RAD51C RAD51D RAD52 RAET1E RAF1 RAI14 RALBP1 RAP1B RARA RARB RASAL2 RASSF1 RASSF7 RB1 RB1CC1 RBBP6 RBFOX2 RBL2 RBM3 RBM38 RBM45 RBMS3
RBP1 RBP4 RBX1 RCAN1 RCBTB1 RCC2 RCCD1 RECQL REG1A REG4 REL RELA RENBP REST RET RETN RFC3 RGS10 RGS4 RGS5 RHBDF2 RHOA RHOC RIF1 RIGI
RMDN1 RMDN2 RMDN3 RMI1 RNASE3 RNASET2 RNF146 RNF19A RNF2 RNF20 RNF43 RNH1 ROBO1 ROBO3 ROCK1 ROCK2 ROR1 ROR2 ROS1 RPE65 RPH3AL RPL10 RPL17 RPL17-C18orf32 RPL22L1
RPS6KA1 RPS6KA2 RPS6KA6 RPS6KB1 RPS7 RPSA RRAS2 RRBP1 RRM2 RSAD2 RSF1 RSPO1 RUNX1 RUNX1T1 RUNX2 RUNX3 RUVBL1 RYK S100A1 S100A10 S100A11 S100A14 S100A4 S100A6 S100A7
S100B SACK1D SAFB SALL2 SALL4 SAMHD1 SATB1 SCAF1 SCAF11 SCAI SCD SCGB1A1 SCGB2A1 SCN1A SCO2 SDC1 SELENBP1 SELP SELPLG SEM1 SEMA3A SEMA4D SEMA6A SEMG1 SENP1
SENP3 SEPTIN2 SEPTIN6 SEPTIN9 SERBP1 SERPINA1 SERPINA3 SERPINA5 SERPINA6 SERPINA7 SERPINB2 SERPINB3 SERPINB5 SERPINB6 SERPINC1 SERPIND1 SERPINE1 SERPINF1 SERPINF2 SERPING1 SERTAD1 SESN2 SET SETD1A SETD2
SETD7 SETDB1 SFN SFRP1 SFRP4 SFRP5 SFTPD SGK1 SH2B3 SHARPIN SHBG SHMT1 SIK2 SIK3 SIRT1 SIRT2 SIRT3 SIRT5 SIRT6 SIX1 SKP2 SLC11A2 SLC12A3 SLC12A5 SLC12A9
SLC13A2 SLC13A5 SLC16A1 SLC1A5 SLC22A1 SLC22A16 SLC22A2 SLC22A3 SLC25A3 SLC25A37 SLC25A45 SLC26A3 SLC27A2 SLC2A1 SLC2A3 SLC2A4 SLC2A5 SLC30A1 SLC31A1 SLC31A2 SLC35A2 SLC39A11 SLC39A4 SLC46A1 SLC4A11
SLC52A2 SLC5A5 SLC5A6 SLC67A1 SLC6A1 SLC6A12 SLC6A8 SLC7A11 SLC7A5 SLC9A1 SLCO6A1 SLIT2 SLIT3 SLPI SLX4 SMAD2 SMAD3 SMAD4 SMAD7 SMARCA1 SMARCA4 SMARCB1 SMARCD1 SMC2 SMN1
SMN2 SMO SMPD1 SMUG1 SMURF1 SMYD3 SNAI1 SNAI2 SNAP23 SNAP29 SNCA SNCG SNRPN SOAT1 SOCS1 SOCS3 SOCS7 SOD1 SOD2 SOHLH2 SORBS1 SORBS2 SOS1 SOX1 SOX10
SOX11 SOX17 SOX18 SOX2 SOX3 SOX4 SOX6 SOX7 SOX9 SP1 SPA17 SPAG7 SPAG9 SPAM1 SPARC SPARCL1 SPATA2 SPATA7 SPDYA SPECC1 SPG7 SPHK1 SPINK1 SPINK13 SPINT1
SPINT2 SPMIP5 SPOCK1 SPOCK2 SPOP SPP1 SPPL3 SPRY1 SPRY2 SPRY4 SPSB1 SPZ1 SQSTM1 SRA1 SRD5A2 SREBF1 SRGAP1 SRPK2 SRPX SRR SRRM2 SRSF3 SRY SSH3 SST
SSTR4 ST14 ST3GAL1 ST6GAL1 ST6GALNAC1 ST7L STAG1 STAG3 STAT1 STAT3 STAT4 STAT5A STAT5B STC1 STC2 STEAP1 STIL STING1 STIP1 STK11 STMN1 STN1 STOML2 STOML3 STON2
STS STUB1 STX1A SUB1 SUFU SULF1 SULT1E1 SURF6 SUSD2 SUZ12 SYBU SYCE1L SYCP2 SYF2 SYK SYNE1 SYNPO2 SYT1 SYTL2 TAB1 TAB3 TACSTD2 TAFAZZIN TAP1 TARS1
TARS2 TARS3 TAS2R38 TBC1D16 TBC1D8 TBC1D9 TBCE TBL1XR1 TBX15 TBX21 TCEAL7 TCF12 TCF21 TCF4 TCF7L2 TCHP TEAD1 TEK TENM2 TENM4 TEP1 TERT TES TESC TET1
TET2 TET3 TEX11 TEX19 TFAM TFAP2A TFEB TFF1 TFPI TFPI2 TGFA TGFB1 TGFB1I1 TGFB2 TGFB3 TGFBI TGFBR1 TGFBR2 TGIF2 TGM2 TGM7 THBD THBS1 THBS2 THEMIS2
THOC1 THRA THY1 TICAM2 TIE1 TIMM8A TIMP1 TIMP2 TIMP3 TJP1 TK1 TKT TLE3 TLR2 TLR4 TLR7 TLR8 TLR9 TM4SF1 TM7SF2 TMED2 TMED7 TMED7-TICAM2 TMEFF1 TMEM14A
TMEM158 TMEM45A TMEM88 TMEM97 TMPRSS3 TMPRSS4 TMSB10 TMT1B TNC TNF TNFAIP8 TNFRSF10A TNFRSF10B TNFRSF10C TNFRSF11A TNFRSF11B TNFRSF12A TNFRSF13B TNFRSF13C TNFRSF14 TNFRSF1A TNFRSF1B TNFRSF21 TNFRSF4 TNFRSF6B
TNFRSF8 TNFRSF9 TNFSF10 TNFSF12 TNFSF12-TNFSF13 TNFSF15 TNFSF9 TNKS TNMD TNS4 TOMM34 TOP2A TOP2B TOPBP1 TOR2A TOX3 TOX4 TP53 TP53BP1 TP63 TP73 TPD52 TPM4 TPT1 TPX2
TRAF2 TRAP1 TRIAP1 TRIB2 TRIM13 TRIM16 TRIM2 TRIM27 TRIM28 TRIM44 TRIM50 TRIM52 TRIM56 TRIM59 TRIP13 TRIT1 TRMT9B TRPC1 TRPC3 TRPC6 TRPM7 TRPV6 TRRAP TSC1 TSC2
TSC22D3 TSG101 TSLP TSPAN12 TSPYL5 TTLL5 TTR TUBA4B TUBB3 TUG1 TUSC2 TUSC3 TWIST1 TWIST2 TWNK TXN TXNDC17 TYMP TYMS UBAP2 UBASH3B UBB UBC UBE2C UBE2F
UBE2I UBE2M UBE2N UBE2Z UBR5 UBXN11 UCHL3 UCHL5 UGCG UGT1A1 UGT2A1 UGT2A2 UHRF1 UIMC1 ULK1 UMOD UNC93A UNC93B1 UQCRFS1 URI1 USE1 USF1 USP1 USP10 USP11
USP13 USP14 USP17L2 USP32 USP39 USP47 USP5 USP7 USP9X UTP14C UTRN UTS2R UVRAG VASH1 VASH2 VAT1 VCAM1 VCAN VDR VEGFA VEGFC VEGFD VEPH1 VGF VGLL3
VHL VIM VMP1 VPS13C VPS37A VPS51 VSIG4 VSIR VTA1 VTCN1 VTN WAS WASF1 WASF3 WDFY2 WEE1 WFDC2 WNK1 WNT10A WNT11 WNT2B WNT4 WNT5A WNT7A WRAP53
WT1 WWC1 WWOX WWP2 WWTR1 XAF1 XBP1 XCR1 XDH XIAP XPA XPC XPO1 XRCC1 XRCC2 XRCC3 YAP1 YEATS4 YWHAZ YY1 ZBTB17 ZC3H18 ZEB1 ZEB2 ZFP36L1
ZG16B ZIC2 ZMYND10 ZNF143 ZNF217 ZNF277 ZNF281 ZNF318 ZNF365 ZNF385B ZNF398 ZNF415 ZNF671 ZNRD2 ZWINT
